Organism: Mus musculus
Source: CellMarker 2.0
Tissue: Lung
Condition: Renal adenocarcinoma

Marker genes (2):
- Cldn5 (claudin 5): experiment (PMID 34133923)
- Pecam1 (platelet/endothelial cell adhesion molecule 1): experiment (PMID 34133923)

Cell type: Endothelial cell, Lung, Renal adenocarcinoma
Cell Ontology: CL:0000115
Papers: Tumor vessel co-option probed by single-cell analysis. Cell reports 2021 (PMID 34133923)
